# sterol metabolic process

Organism: Homo sapiens
Source: Harmonizome dataset GO Biological Process Annotations 2025
Set type: biological process
Association: gene-biological process associations from curated gene annotations
Measurement: association by literature curation

The chemical reactions and pathways involving sterols, steroids with one or more hydroxyl groups and a hydrocarbon side-chain in the molecule. (Gene Ontology, GO_0016125)

Genes (59):
ABCA1, ABCA5, ABCG1, ANGPTL3, APOA1, APOA4, APOA5, APOB, APOE, APOF, APOL2, ARV1, CES1, CETP, CH25H, CLN6, CLN8, CYP11A1, CYP11B1, CYP11B2, CYP19A1, CYP1B1, CYP21A2, CYP27A1, CYP39A1,
CYP46A1, CYP4V2, CYP51A1, CYP7A1, CYP7B1, CYP8B1, FAXDC2, FDX1, GBA1, GBA2, HMGCR, IL4, LCAT, LDLRAP1, MSMO1, NR0B2, NSDHL, OSBPL1A, OSBPL5, PIP4P1, PMVK, PPARD, PRKAG2, SCAP, SCGB1D1,
SH3D19, SOAT1, SOAT2, SQLE, STARD3, SULT1C3, SULT2A1, SULT2B1, TSKU

Link: http://amigo.geneontology.org/amigo/term/GO:0016125
